Organism: Homo sapiens
Source: Harmonizome dataset Pathway Commons Protein-Protein Interactions
Set type: interacting protein
Association: protein-protein associations from low-throughput or high-throughput protein-protein interaction data
Measurement: association by data aggregation

Genes (423):
TIMM9, TCOF1, TRPV6, RPA1, RPL37, CATSPER2, RAB1A, CACNA2D3, ERO1A, RBM14, ARRB1, HNRNPD, S100A2, RPS25, PCBP1, CACNA1B, YBX1, SRP9, CACNA1C, TRPC6, ATP2A3, PRKN, RPL27A, HNRNPK, HADHB,
RGS3, FH, HSPD1, ITPR3, SP1, TRPC3, ANXA5, RAB14, RAB11A, ANXA3, RPS3, NACA, MYH9, TACSTD2, H2BC17, TUBB2A, TUBB, RPS17, RPS2, RPN1, ATP2B1, CALU, TXNDC5, HSP90AA1, RHOC,
SNRNP70, HTR3A, RPS11, CAVIN3, DKC1, FSCN1, APMAP, TRPC7, YWHAH, CS, CCT5, SHMT2, PAIP1, H1-10, RPL22, GSTP1, HNRNPM, CLTC, VDAC3, TPM3, PCMT1, PABPN1, MYDGF, RPS9, RPS15A,
TMPO, PAN2, PACSIN1, PSMC2, RTCA, BCAP31, MDM2, SIRT1, POLR1G, CALM1, TCP1, RANBP9, PPIF, PFN1, TELO2, GLS, TPM1, PDIA3, YWHAG, CTNND1, CATSPERD, RPL23A, RYR2, STIM1, CATSPERB,
ANXA1, RAB2A, TRPM8, CCT4, GLUD2, ATP5F1B, RBMX, CHCHD3, CAP1, CYC1, HDAC8, PHB1, CD44, FASN, ARR3, CIRBP, TRPM3, PSMA6, CACNG2, POLR1E, SLC3A2, NUCLEOLIN, NOLC1, IMMT, SLC25A12,
UBD, SNRPD1, YWHAQ, XRCC6, CCT3, TRPM7, RPS18, CKAP4, TAGLN2, MYH1, CACNB3, AHSG, NPM1, TRPV3, MME, FKBP1B, ADD3, UQCRC1, SVIL, RPS4X, RYR3, HTR3D, SEC16A, RAB7A, PRKDC,
RPS3A, HTR3C, RPS10, SLC2A1, MDH2, RPL17, KRT18, RPL23, OAT, DBN1, SCYL2, PCNA, PPM1A, SRXN1, HSPB1, POLR1A, RPS24, ARF1, HBA2, CDK2, RPL36A, POTEKP, H2AC21, VDAC1, TRPV1,
SULT1A1, TRPC1, HSPH1, FUBP1, HSPA5, CROCC, CTNNB1, GNB2, ATP5F1A, ATP2A2, TRHDE, CACNA2D2, HSPA8, ACTBL2, BCLAF1, YWHAE, XRCC5, AHNAK, THRAP3, ACTA1, CDH2, RPS26, ITPR2, CLIC1, TMX1,
VIM, GAPDH, STAG2, CACNA1D, TRPV5, RAB11FIP5, HNRNPAB, TRPA1, P4HB, EEF1D, SRI, CALR, ERP29, SMC1A, PGAM1, TRPM2, ILF3, MCOLN1, SMC3, DDX39B, DGKG, CALD1, RPS7, PRMT5, TRPC5,
FLNA, ARRB2, EEF2, MYL6, ANXA2, NME2P1, ATP2B3, ATP2B4, CATSPERG, ATP2B2, DES, SF3B2, ITGB4, IGF2BP2, SAXO6, CACNB1, ROCK1, TRDN, LDHA, DGKZ, TRPC4AP, EIF5A, RPS13, HSP90AB1, SRSF3,
ARF4, CTTN, TRPV4, PDIA4, PRDX5, UQCRC2, RPA2, WDR77, ITPR1, HADHA, HNRNPA2B1, DCTN2, CPA1, CACNA1E, CANX, TPCN1, CPNE3, SRRM2, KRT7, PPIB, CATSPER4, ATP5PO, AP3D1, MCOLN2, PRDX3,
TRPM1, HSPA9, TPCN2, HNRNPA0, ORAI1, RPA3, APLP1, SERPINH1, COLGALT1, TCERG1, BSG, SHTN1, SFXN1, RPL31, HSP90B1, EEF1A2, S100A11, RPL24, CATSPER1, RPL35, PARP1, HTR3B, ATF2, CFL1, HNRNPA3,
TRPC4, SAG, HNRNPH1, EIF4B, RPS28, VDAC2, P2RX1, TRIP6, ATR, MARCKS, SRSF2, ZRANB2, LDHB, DGKE, TRPV2, LIMA1, RPS8, HNRNPR, ITGA2, TMED10, DDX5, SSBP1, TFRC, CCT2, TXN2,
TRPM6, POLR1C, CACNB2, TPI1, KRT8, YWHAZ, STIP1, GANAB, DHRS2, PPM1B, MPRIP, YES1, MPO, GRPEL1, NUP98, DNM1, RPS6, SQOR, TUBA4A, LRP1B, HK1, ACTN1, ZYX, ENO1, ZSCAN2,
VAPA, RPS29, RBM10, SYNCRIP, PABPC1, H3-3A, SFN, G3BP1, S100A10, PSMD2, AKT1, RYR1, CATSPER3, ACTB, CSN2, PHB2, NOP10, CACNB4, TUBB4B, SRP14, DLD, TUBA3C, CNGB1, RPL8, TPM2,
RAB2B, CNGA3, CLIC2, SDC3, HNRNPA1, DDOST, CNGA1, ILF2, PGK1, ACADVL, RPS14, UBB, CACNG4, LRP4, PSMD1, AHCY, CLTA, KIF26A, ALDOA, SLC25A13, RPS23, HSPE1, ALYREF, PFKFB3, MCOLN3,
MAP1B, PTPN1, YWHAB, PTCH2, MYL12B, H1-2, CYCS, ITGB1, CORO1C, HNRNPU, RTN4, BASP1, PKM, SPTAN1, TUBA1C, UBA52, H4C6, UBC, STK38, ATP1A1, PPIA, CACNA1A, GSN

Gene set: TPM4
tropomyosin 4. This gene encodes a member of the tropomyosin family of actin-binding proteins involved in the contractile system of striated and smooth muscles and the cytoskeleton of non-muscle cells. Tropomyosins are dimers of coiled-coil proteins that polymerize end-to-end along the major groove in most actin filaments. They provide stability to the filaments and regulate access of other actin-binding proteins. In muscle cells, they regulate muscle contraction by controlling the binding of myosin heads to the actin filament. Multiple transcript variants encoding different isoforms have been found for this gene. [provided by RefSeq, Nov 2009] (NCBI Entrez Gene Database, 7171)
Link: http://www.ncbi.nlm.nih.gov/gene/7171
